# hsa-miR-376a-5p

Organism: Homo sapiens
Source: Harmonizome dataset MiRTarBase microRNA Targets
Set type: microRNA
Association: target gene-microRNA associations from low-throughput or high-throughput microRNA targeting studies
Measurement: association by data aggregation

Genes (7):
- ZNF513 (zinc finger protein 513)
- SRSF11 (serine and arginine rich splicing factor 11)
- ACVR1C (activin A receptor type 1C)
- TTK (TTK protein kinase)
- SNX19 (sorting nexin 19)
- SLC16A1 (solute carrier family 16 member 1)
- PRPS1 (phosphoribosyl pyrophosphate synthetase 1)

Link: http://mirtarbase.mbc.nctu.edu.tw/php/detail.php?mirtid=MIRT001745
